t14
Homo sapiens, Harmonizome dataset GeneRIF Biological Term Annotations

Set type: biological term
Association: gene-biological term associations from literature-supported statements describing functions of genes
Measurement: association by literature curation

Genes (10):
ACHE, BCL2, CCNB1, CDC25A, CDK1, IGH, MICA, MICB, MIR424, MIR503
